Organism: Homo sapiens
Source: Gene Ontology annotations
Aspect: biological process
Evidence codes: IBA biological aspect of ancestor; IC inferred by curator; IDA direct assay; IEA electronic annotation; IMP mutant phenotype; IPI physical interaction; ISS sequence or structural similarity

Genes annotated directly (6):
- DCLRE1B (DNA cross-link repair 1B): involved in, IMP PMID:16730175; IMP PMID:20479256; IEA
- TFIP11 (tuftelin interacting protein 11): involved in, IC PMID:17389648
- ACD (ACD shelterin complex subunit and telomerase recruitment factor): involved in, IEA; ISS PMID:18185984
- NBN (nibrin): involved in, IDA (occurs in chromosome, telomeric region) PMID:28216226; IEA
- TERF2 (telomeric repeat binding factor 2): involved in, IMP PMID:14690602; IMP PMID:17499040; IPI with ComplexPortal:CPX-1993 PMID:24095731; IEA; 1 more
- TERF2IP (TERF2 interacting protein): involved in, IMP PMID:17499040; IBA

Shown not to apply (1):
- TERF2IP : involved in, ISS

GO term: protection from non-homologous end joining at telomere
A process that prevents non-homologous end joining at telomere, thereby ensuring that telomeres do not fuse.
Identifier: GO:0031848
Synonyms: protection from NHEJ-mediated telomere fusion
Parent terms: is a telomere maintenance in response to DNA damage; part of telomere capping
